NFIX (nuclear factor I X)
Homo sapiens, ChEA3 tissue library, endocrine glands

Content: genes co-expressed with the factor in samples of this tissue

Co-expressed genes (300):
GID8, SMIM5, CRIP3, XPO7, DPM2, VN1R48P, NOL4, TRBV5-1, MEIKIN, BTNL2, CCRL2, AC136612.1, TSPO2, CTC-756D1.1, RP11-428F18.2, RP11-76H14.2, ARG1, TRIM10, MTCYBP22, CA8, SEMG2, CD46P1, RP11-47F1.1, CT45A6, RP11-363H12.1,
DMRTB1, COPS8P2, CIBAR1P1, RAD17P1, GYPB, RP11-700F16.2, RP11-42O15.2, CR1L, RPL12P30, GS1-542M4.3, PDCL2, CLIC4P1, AL031664.1, GPHA2, RHAG, EPB42, HIGD1AP16, ABCG2, IRF2BP1, FTLP15, TMCC2, HNRNPA1P41, SERPINI1, BPGM, ZNF746,
LINC03040, CCDC174, SMIM45, GYPA, H3C4, SLC25A38P1, ZCWPW1, PHOSPHO1, SLC22A4, DGCR2, SPTA1, HBM, ABCC13, AC004019.10, PTGES3P3, SLC17A4, RILP, CTD-2313D3.1, OR8B5P, EFCAB8, PIM1, RP11-350E12.5, SELENBP1, TERF2IP, RBP7,
RP11-147K6.1, SDCBPP3, ZNF560, RP11-64D22.1, H1-12P, AC005086.1, ERMAP, EEF1A1P27, ELOBP1, MACROD1, CT47A12, IPO8P1, FRG1FP, CYP4X1, DYDC2, GPR22, YPEL3, FAM182B, MAP2K3, ESX1, HMBS, AC019129.1, TCP11L2, GRAP2, RP11-347H15.5,
BCL2L1, WDR46, DPCD, CHPF, CIMAP3, RPLP0P7, HECTD3, TMCO5B, PAX4, NLRP7, NFE2, ANKH, KLHL34, TMIE, SMIM1, HOXB5, ST6GALNAC1, NKPD1, TBCC, RP11-218E15.1, RP11-791G16.2, FBXO34, GPR146, UBBP5, NDUFB4P11,
RPL7P24, LYL1, MARCHF2, RNF19A, LBH, ICAM4, RP11-134E15.2, AHSP, RP1-99E18.2, IQCF1, GSKIP, SIRT7, NPRL3, RP11-270C12.3, GIP, ASAH2, C2orf15, RP11-1018J11.1, IBA57, GAB1, ARL4AP1, HBQ1, ZNF23, NKD2, ZNF732,
PRR5-ARHGAP8, NPM1P25, RP11-82H13.2, CDC42EP4, RP1-102E24.1, RP3-468K18.7, SORBS1, ERICH3, ACHE, ELOA2, CCNYL2, VCF2, KRIT1, AIRE, CLMB, ACTG1P21, SLC8A2, METTL27, MAU2, FTH1P20, TCEAL6, RNF10, MOB3B, FAM162B, TRAPPC6B,
ANKRD9, KCNS3, HOXB13, TESC, NPM1P39, SOX6, ZNF517, CCDC71L, ANO1, PRORY, RP11-254A17.1, ELAVL3, AC074121.4, CTBP2, CCNI, DYSF, AL513412.1, RP11-55K22.2, RSAD2, FBXO9, ERICH1, ZNF534, RP11-548H18.2, CCDC13, CTD-3092A11.1,
TENT5C, KSR2, CISD2, MED23, GYPE, ZNRD2, TRIM23, TNRC18P3, NUDT11, MCM3AP, PPP1R21, RNF11, GABARAPL2, F2RL2, SULT1C5P, BMP2K, ASB7, FUCA1, FECH, LPAR2, ACTBP1, MORN4, SLC4A1, TTBK1, RP3-507I15.1,
ZNF80, TPD52, TUBBP6, CYP1A2, SDE2, DCK, RP11-402J6.3, BRD9, TBCEL, VWCE, RSPH9, DYNC1LI1, IGSF9, USP15, RPL30P4, KRTCAP3, NPFF, NPW, RAB3IL1, RTCB, SACK1E, ORMDL3, MLLT3, UBALD1, ZNF569,
RPL13AP25, AC007040.11, TMEM200B, PDCD2, GATA1, H2AZP3, SEPSECS, RBM22, MIGA1, CAGE1, PLEKHH3, ARL4A, PPP2R2C, MOSPD1, INTS6L, CPNE1, MPP1, ATOSB, AP1M2, PRX, TUSC2, USP6, RP11-364B6.2, LTBP4, PLA2G7,
RCOR3, ADGRL1, NPTXR, DCAF12, HSPB9, ACSL6, ISCU, EIF3K, ZNF501, RPS3AP25, MOB1B, WFDC2, TMEM131L, FBXO30, STIM1, RP11-571F15.2, TMC4, DCUN1D1, PPARD, ECRG4, SEC62, FOXP4, CYP4B1, CLIC3, ZBTB42
